Organism: Homo sapiens
Source: Enrichr library Virus-Host PPI P-HIPSTer 2020
Set type: human proteins that interact, or are predicted to interact, with a virus or viral protein
Resource: http://phipster.org/

Genes (17):
ATM BAG3 CSE1L EP300 GRB2 MSN PLS3 SRC STAT1 STAT3 UBC YWHAB YWHAE YWHAG YWHAH YWHAQ YWHAZ

Set: Variola virus hypothetical protein (gene: J3R)
